# EGFR/ErbB-2 Inhibitor

Organism: Homo sapiens
Source: DSigDB
Evidence: kinase inhibitor profiling, RBC panel

Targets (2):
- ERBB4 (erb-b2 receptor tyrosine kinase 4): 9.19% of control activity at 0.5uM
- CHEK2 (checkpoint kinase 2): 14.16% of control activity at 0.5uM
